OTX1 (orthodenticle homeobox 1)
Homo sapiens, ChEA3 tissue library, lymphatic

Content: genes co-expressed with the factor in samples of this tissue

Co-expressed genes (300):
CCND2P1, CCDC177, UBXN10, ADGRG3, FURIN, HPD, MLF2, MYDGF, GGH, TGM3, AIFM2, TMEM205, GREM2, ACMSD, HSD3B7, CYP4F12, DNER, CLDN14, PROC, ASL, SLC28A1, SLC27A2, APOC4, RPRML, CPLX2,
SDC1, GLMP, RP11-959F10.6, TMEM176A, C11orf24, ECE2, ATP6AP1, YIF1B, DHRS3, TGFBR3L, TMT1B, MGST1, MSRB1, PAEP, CTD-2139B15.1, INHBE, TMEM278, VKORC1, RDH12, HGD, VTN, SALL1, LYPD1, SLC20A2, PCSK1,
SLC67A1-AS, PLA2G12B, LRRC20, KRTAP5-6, TRIM55, RP11-545J16.1, CDHR5, UGT2B4, CAMSAP3, SLC5A6, ALAS1, TPSP2, TAT, BCKDK, ARTN, APOA2, GPT, STARD10, HNF1A, CREB3L3, BSCL2, CYP4F11, SHH, CYP4F3, CYP4F2,
SPTSSA, AGXT, FH, APOC1, ALG3, NOX1, SLCO1B1, TF, SLC13A3, CTH, EXOSC4, TMEM9, EFNA2, RIDA, CHAC1, USH1C, GCNT1P4, SFTPD, MVK, ECHS1, SLC39A3, SDC4, YIF1A, APOB, PLOD3,
METRN, NUCB1, PCK2, CA2, ADH1C, ERICH5, PON1, GGT1, GC, FBXO2, SP5, PALM3, CLRN3, C4BPA, C4B, C8G, GALNT9, GPAA1, REEP6, TMEM151A, ITIH2, CHST8, CA5A, C4BPB, APCS,
RTKN, TOMM40L, APMAP, SDSL, NGEF, FAM20C, GJB1, CES2, C10orf90, C4A, CYB5R1, RP11-740C1.2, GCGR, DCXR, ABCC6P2, FOXS1, TMEM161A, ITIH3, PEPD, FNDC4, ANGPTL3, GOT1, GPI, ITIH4, SEZ6L2,
PSMC4, RP11-132A1.6, PRDX4, CIMIP2C, LCN1, HABP2, RHOD, C5, CTB-96E2.2, MST1, ABCC2, RETSAT, PCK1, AKR1B1, CDK5, ACOT4, SLC1A2, C2orf72, NAGS, TST, DUSP9, UGT3A1, CPN1, TMEM208, WNT4,
SERPINA10, SLC25A42, ATP6V0B, AGTRAP, HSPB6, AC005077.14, TMEM53, RNF208, MFSD2A, FGB, MYH14, AC007326.9, RBP1, TTPA, SLC16A14, TOLLIP, SYPL2, GFUS, CHRD, GOLT1A, HSD17B6, LBP, APOC2, HPN, POR,
ADGRG5, RP11-350E12.4, PAQR6, CYP2C18, SLC2A9, TLE6, BAAT, ABCG8, ADSS1, CISD3, DNAJC22, LEFTY1, CBS, FAM47E-STBD1, CAMK2N2, RP11-405A12.1, PDE1C, F5, PAH, SHROOM1, RBP4, TPBGL, TMED9, PREB, CPS1,
ANXA9, CDIPT, CD99L2, CGN, ABCB6, PHPT1, CA12, RAB5IF, DEFB1, SMOC1, ASPG, SLC67A1, FOXA2, SLC22A12, APOC4-APOC2, EPS8L2, PGBD5, F2, FLAD1, GPR137, ISOC2, TAFA5, SLC22A25, DCDC2, SLC33A2,
SIGMAR1, SLC6A12, RAP2CP1, MDH2, PLA2G2A, IDH2, PON3, AMBP, TESC, ACY1, SDCBP2, CHST13, SDS, AK2, ASS1, SERPINA4, ABCG5, KLHDC7A, PGLYRP2, SCARB1, APOE, HSD17B10, GS1-21A4.2, MUC13, EMC7,
CTSD, CRISPLD1, APOC3, KHK, QPRT, ANGPTL4, RIPPLY1, DECR2, AC007325.2, HACL2, NDUFS2, HJV, SEC61A1, FGL1, PC, CPB2, CPN2, GPT2, UGT2A3, C8B, PGD, FXYD2, AKR1C1, GCKR, ADH4
